# positive regulation of JUN kinase activity

Organism: Homo sapiens
Source: Harmonizome dataset GO Biological Process Annotations 2023
Set type: biological process
Association: gene-biological process associations from curated gene annotations
Measurement: association by literature curation

Any process that activates or increases the frequency, rate or extent of JUN kinase activity. (Gene Ontology, GO_0043507)

Genes (31):
MAP4K2, PTPN1, MAP2K7, DVL3, RPS3, TLR6, WNT5A, ARHGEF5, DKK1, MAP3K10, MAP3K7, MAP3K4, ERN1, CCL19, TNFRSF11A, MAP3K5, DVL2, TRAF2, EDN1, MAP3K11, TLR9, TRAF6, DAB2IP, PAK1, TNF,
MAP3K12, TAOK3, MAP3K13, SASH1, DUSP19, FZD10

Link: http://amigo.geneontology.org/amigo/term/GO_0043507
